Compound: ACEA-1328
Species: Homo sapiens
Database: Probes & Drugs

Targets (7):
- GRIN3B (glutamate ionotropic receptor NMDA type subunit 3B): biochemical pActivity 7.54
- GRIN2A (glutamate ionotropic receptor NMDA type subunit 2A): biochemical pActivity 7.54
- GRIN1 (glutamate ionotropic receptor NMDA type subunit 1): biochemical pActivity 7.54
- GRIN2B (glutamate ionotropic receptor NMDA type subunit 2B): biochemical pActivity 7.54
- GRIN2D (glutamate ionotropic receptor NMDA type subunit 2D): biochemical pActivity 7.54
- GRIN3A (glutamate ionotropic receptor NMDA type subunit 3A): biochemical pActivity 7.54
- GRIN2C (glutamate ionotropic receptor NMDA type subunit 2C): biochemical pActivity 7.54
